arachidonate 8,9-epoxygenase activity
Macaca mulatta, Gene Ontology annotations

Catalysis of an NADPH- and oxygen-dependent reaction that converts arachidonic acid to cis-8,9-epoxyeicosatrienoic acid.

Identifier: GO:0106302
Synonyms: arachidonic acid 8,9-epoxygenase activity
Parent terms: is a arachidonate epoxygenase activity
Aspect: molecular function
Evidence codes: IEA electronic annotation

Genes annotated directly (1):
- CYP1A1 (cytochrome P450 family 1 subfamily A member 1): enables, IEA
